# positive regulation of immune response

Organism: Danio rerio
Source: Gene Ontology annotations
Aspect: biological process
Evidence codes: IBA biological aspect of ancestor; IEA electronic annotation

Any process that activates or increases the frequency, rate or extent of the immune response, the immunological reaction of an organism to an immunogenic stimulus.

Genes annotated directly: involved in, IBA (11):
- b2m (beta-2-microglobulin)
- b2ml (beta-2-microglobulin, like)
- mhc2d4b (major histocompatibility complex class II d4b)
- mhc2d8.35a1 (major histocompatibility complex class II d8.35a1)
- mhc2d8.35b2 (major histocompatibility complex class II d8.35b2)
- mhc2d8.46a (major histocompatibility complex class II d8.46a)
- mhc2dbb (major histocompatibility complex class II DBB gene)
- mhc2dga (major histocompatibility complex class II DGA gene)
- mhc2dhb (major histocompatibility complex class II DHB gene)
- rsad2 (radical S-adenosyl methionine domain containing 2)
- zmp:0000001006 (zmp:0000001006)

Genes annotated directly: involved in, IEA (4):
- fadd (Fas associated via death domain)
- lgals8a (galectin 8a)
- lgals9l3 (lectin, galactoside-binding, soluble, 9 (galectin 9)-like 3)
- lgals8b (galectin 8b)

Further genes annotated to more specific terms (95):
nlrp3 tp53bp1 zdhhc5b parp9 tlr4bb rasgrp4 tlr21 c7a fyna il15l zdhhc1 klhl6 c4 cmklr2 si:dkey-117a8.1 cfb chadla cmklr1l1 rnf185 tlr5a akirin2 tlr4ba brd4 cadm1a fpr1
si:dkey-42l23.4 sting1 si:ch1073-280e3.1 tlr8b tespa1 kmt5b lats2 opa1 si:dkey-211g8.1 cgasa sash3 tlr9 si:ch73-160i9.1 si:dkey-224b4.5 si:dkey-42l23.7 syk ninj1 fynb nek7 c9 c8b zdhhc5a c7b nlrp1 cd79a
cnbpb tlr20f myd88 c1qc cmklrl2 stmp1 masp1 abl1 acod1 ecsit nfam1 si:dkey-10c21.1 tlr22 caspb si:dkey-1h24.6 masp2 tirap si:ch211-171h4.6 prkcbb tlr2 c5ar1 tlr20.2 tlr4al sh2b2 c6.2
fbxo38 mavs si:dkey-70p6.1 caspa slc39a6 si:dkey-42l23.5 pycard colec11 lacc1 mapk8b siva1 atad5b cd79b si:ch211-180a12.2 trim33l nod1 si:ch73-160i9.3 c6.1 supt5h illr3

Identifier: GO:0050778
Synonyms: up regulation of immune response; up-regulation of immune response; upregulation of immune response
Parent terms: is a positive regulation of immune system process; is a positive regulation of response to stimulus; is a regulation of immune response
Regulates: positively regulates immune response
Child terms with annotated genes: activation of immune response (68); positive regulation of adaptive immune response (6); positive regulation of immune response to tumor cell (1); positive regulation of humoral immune response (1); positive regulation of innate immune response (46); positive regulation of T-helper cell differentiation (2); positive regulation of antigen receptor-mediated signaling pathway (2)
